Organism: Danio rerio
Source: Alliance of Genome Resources disease annotations
Evidence codes: IEA electronic annotation

Associated genes (2):
- six3a (SIX homeobox 3a): implicated via orthology, IEA based on SIX3 (Hsa), Six3 (Mmu)
- six3b (SIX homeobox 3b): implicated via orthology, IEA based on SIX3 (Hsa), Six3 (Mmu)

Disease: holoprosencephaly 2
A holoprosencephaly that has material basis in mutation in the homeobox-containing SIX3 gene on chromosome 2p21.
Identifier: DOID:0110872
Synonyms: HPE2
Parent terms: is a autosomal dominant disease; is a holoprosencephaly
